Organism: Mus musculus
Source: miEAA, GO Annotations indirect mature

microRNAs (41):
mmu-miR-298-5p, mmu-miR-143-5p, mmu-miR-17-5p, mmu-miR-296-3p, mmu-miR-466k, mmu-miR-425-5p, mmu-miR-203-5p, mmu-miR-466d-5p, mmu-miR-503-5p, mmu-miR-680, mmu-miR-466a-5p, mmu-miR-185-5p, mmu-miR-434-3p, mmu-miR-9-5p, mmu-miR-351-5p, mmu-miR-370-3p, mmu-miR-1187, mmu-miR-15a-5p, mmu-miR-666-3p, mmu-miR-136-5p, mmu-miR-574-5p, mmu-miR-19a-3p, mmu-miR-466p-5p, mmu-miR-200a-3p, mmu-miR-125b-5p,
mmu-miR-99b-5p, mmu-miR-324-3p, mmu-miR-20a-5p, mmu-miR-342-3p, mmu-miR-466i-5p, mmu-miR-30e-5p, mmu-miR-223-3p, mmu-miR-155-3p, mmu-miR-466e-5p, mmu-miR-690, mmu-miR-188-5p, mmu-miR-181a-5p, mmu-miR-26a-5p, mmu-miR-466l-5p, mmu-miR-377-3p, mmu-miR-155-5p

microRNA set: regulation of osteoclast differentiation (GO:0045670)
